Disease: cardiac rhythm disease
Species: Homo sapiens
Database: GenCC gene-disease validity submissions
Identifier: MONDO:0007263

Genes (1):
- MRC2 (mannose receptor C-type 2): limited (autosomal dominant, Ambry Genetics)
